Organism: Homo sapiens
Source: miEAA, miRBase Seed family mature

microRNAs (1):
- hsa-miR-4305

microRNA set: CUAGACA
